# Hyperlactatemia

Organism: Rattus norvegicus
Source: Rat Genome Database disease ontology annotations
Evidence codes: ISO sequence orthology

Increase in blood LACTATE concentration often associated with SEPTIC SHOCK; LUNG INJURY; SEPSIS; and DRUG TOXICITY. When hyperlactatemia is associated with low body pH (acidosis) it is LACTIC ACIDOSIS.

Genes annotated directly (2):
- Cdh23 (cadherin-related 23): ISO from ClinVar PMID:25741868
- Mmaa (metabolism of cobalamin associated A): ISO from ClinVar PMID:25741868

Identifier: DOID:9006731
Synonyms: Hyperlactatemias
Parent terms: is a disease of metabolism; is a Signs and Symptoms
